GO term: efflux pump complex
Species: Pseudomonas aeruginosa PAO1
Database: Gene Ontology annotations
Description: A protein complex that is capable of efflux transmembrane transporter activity.
Identifier: GO:1990281
Synonyms: efflux pump; efflux transmembrane transporter complex
Parent terms: is a transmembrane transporter complex
Aspect: cellular component
Evidence codes: IBA biological aspect of ancestor; IDA direct assay; IMP mutant phenotype

Genes annotated directly (4):
- mexB (multidrug resistance protein MexB): part of, IDA PMID:25901994; IDA PMID:30944318
- pvdR (pyoverdine biosynthesis protein PvdR): part of, IDA PMID:19906986; IMP PMID:19906986; IDA PMID:21035449; IDA PMID:22187978; 3 more
- pvdT (pyoverdine biosynthesis protein PvdT): part of, IDA PMID:19906986; IMP PMID:19906986; IDA PMID:21035449; IDA PMID:22187978; 2 more
- opmQ (hypothetical protein): part of, IDA PMID:19906986; IMP PMID:19906986; IDA PMID:21035449; IDA PMID:22187978; 2 more

Genes annotated directly: part of, IBA (10):
- PA0156 (resistance-nodulation-cell division (RND) efflux membrane fusion protein)
- PA2528 (resistance-nodulation-cell division (RND) efflux membrane fusion protein)
- mexH (resistance-nodulation-cell division (RND) efflux membrane fusion protein)
- aprF (alkaline protease secretion protein AprF)
- PA1875 (hypothetical protein)
- PA1435 (resistance-nodulation-cell division (RND) efflux membrane fusion protein)
- PA3404 (hypothetical protein)
- PA0157 (resistance-nodulation-cell division (RND) efflux membrane fusion protein)
- PA4974 (hypothetical protein)
- PA4374 (resistance-nodulation-cell division (RND) efflux membrane fusion protein)
